Organism: Homo sapiens
Source: Harmonizome dataset GeneSigDB Published Gene Signatures
Set type: PubMedID
Association: gene-PubMedID associations by PubMedID of publication reporting gene signature
Measurement: association by data aggregation

Genes (19):
CD1C, CHRNA4, CLDN1, CST4, GPER1, GPSM2, IL6, KLF13, LY9, MLXIPL, NREP, NRGN, NSD2, OPRK1, OSBPL3, PDE1C, PDZK1IP1, SLC2A3, SPATS2L

Set: 16804116-Table2
Study: PMID:16804116
Link: http://genesigdb.org/genesigdb/signaturedetail.jsp?signatureId=16804116-Table2
